regulation of presynapse organization
Macaca mulatta, Gene Ontology annotations

Any process that modulates the physical form of a presynapse.

Identifier: GO:0099174
Synonyms: regulation of presynapse organisation; regulation of presynapse structure
Parent terms: is a regulation of synapse organization
Regulates: regulates presynapse organization
Child terms with annotated genes: regulation of presynapse assembly (19)
Aspect: biological process
Evidence codes: IEA electronic annotation

Genes annotated directly (1):
- CACNA2D3 (calcium voltage-gated channel auxiliary subunit alpha2delta 3): involved in, IEA

Further genes annotated to more specific terms (19):
- GPC4 (glypican 4)
- IL1RAPL2 (interleukin 1 receptor accessory protein like 2)
- LRFN4 (leucine rich repeat and fibronectin type III domain containing 4)
- IL1RAPL1 (interleukin 1 receptor accessory protein like 1)
- NTNG2 (netrin G2)
- SNCA (synuclein alpha)
- CBLN1 (cerebellin 1 precursor)
- WNT7A (Wnt family member 7A)
- MDGA1 (MAM domain containing glycosylphosphatidylinositol anchor 1)
- SLITRK2 (SLIT and NTRK like family member 2)
- IL1RAP (interleukin 1 receptor accessory protein)
- WNT3A (Wnt family member 3A)
- EIF4G1 (eukaryotic translation initiation factor 4 gamma 1)
- SLITRK3 (SLIT and NTRK like family member 3)
- IGSF11 (immunoglobulin superfamily member 11)
- LRRC4B (leucine rich repeat containing 4B)
- APP (amyloid beta precursor protein)
- LRFN5 (leucine rich repeat and fibronectin type III domain containing 5)
- LRRTM3 (leucine rich repeat transmembrane neuronal 3)
